GOBP_MEMBRANE_DISASSEMBLY
Homo sapiens, MSigDB 2026.2.Hs, GO biological process

membrane disassembly

Exact source: GO:0030397

Members (13):
- AKAP8L (A-kinase anchoring protein 8 like)
- PRKCB (protein kinase C beta)
- ATR (ATR checkpoint kinase)
- VRK1 (VRK serine/threonine kinase 1)
- DCTN1 (dynactin subunit 1)
- PADI4 (peptidyl arginine deiminase 4)
- PRKCA (protein kinase C alpha)
- PLAAT3 (phospholipase A and acyltransferase 3)
- CDK1 (cyclin dependent kinase 1)
- PLK1 (polo like kinase 1)
- LPIN1 (lipin 1)
- NEK6 (NIMA related kinase 6)
- CTDNEP1 (CTD nuclear envelope phosphatase 1)
